Organism: Mus musculus
Source: Mouse Genome Informatics, Mammalian Phenotype annotations of single-gene genotypes
Further genes annotated only to more specific terms: 924

Genes whose perturbation gives this phenotype (3):
- Cttn (cortactin): Cttn<tm1.2Dvst>/Cttn<tm1.2Dvst> PMID:21788407
- Nedd4 (neural precursor cell expressed, developmentally down-regulated 4): Nedd4<Gt(XA209)Byg>/Nedd4<Gt(XA209)Byg> PMID:35075134
- Trim28 (tripartite motif-containing 28): Trim28<MommeD9>/Trim28<+> PMID:19099580

Phenotype: abnormal sex determination
anomaly of primary or secondary sexual development or characteristics
Identifier: MP:0002210
Synonyms: abnormal sexual differentiation
Parent terms: is a abnormal reproductive system morphology
Child terms with annotated genes: abnormal primary sex determination (882); abnormal secondary sex determination (89); sex reversal (22)
